# xeroderma pigmentosum group B

Organism: Homo sapiens
Source: GenCC gene-disease validity submissions

Genes (1):
- ERCC3 (ERCC excision repair 3, TFIIH core complex helicase subunit): definitive (autosomal recessive, ClinGen) PMID:2167179 PMID:16947863; strong (autosomal recessive, Genomics England PanelApp); strong (autosomal recessive, Labcorp Genetics (formerly Invitae)) PMID:1916809 PMID:2167179; definitive (autosomal recessive, G2P) PMID:4811796 PMID:8408834

Identifier: MONDO:0012531
